iModulon: Rex – Overflow Metabolism iModulon
Species: Bacillus subtilis 168
Database: iModulonDB, dataset nicolas
Regulator: Rex
Function: Overflow metabolism (LDH) and cytochrome BD oxidation  for respiration in anaerobic conditions
Category: Oxygen Limitation
Overlap with the known regulon: precision 90%, recall 53%
Method: independent component analysis of an RNA expression compendium
Expression variance explained: 0.52%

Member genes:
- ldh (BSU_03050): L-lactate dehydrogenase [Energy production and conversion]
- lctP (BSU_03060): L-lactate permease [Energy production and conversion]
- S144 (new_490527_490638_c): independent transcript
- ywcJ (BSU_38060): unknown [Inorganic ion transport and metabolism]
- S1466 (new_3906104_3907171): 3'UTR of ywcJ
- cydC (BSU_38740): [SW|ABC transporter]  (ATP-binding protein) [Defense mechanisms]
- cydB (BSU_38750): cytochrome bd ubiquinol oxidase (subunit II), high affinity terminal oxidase [Energy production and conversion]
- cydA (BSU_38760): cytochrome bd ubiquinol oxidase (subunit I), high affinity terminal oxidase
- S1486 (new_3979198_3979406_c): 5'UTR of cydA
- S1487 (new_3979408_3979516_c): 5'UTR of cydA
